Organism: Homo sapiens
Source: UniBind robust binding sites (part 4 of 13)
Method: ChIP-seq peaks with a well-placed motif match, within 1000 bases of a transcription start site; from most of the collection's experiments

Genes with a site, most supported first, continued:
AC090587.2, STIM1-AS1, LINC02752, ENSG00000256206, HPS5, BBOX1, LRRC4C, ENSG00000246250, PRDM11, SLC43A3, ZDHHC5, CCDC86, TMEM132A, TKFC, DDB1, MTA2, LOC102723878, RASGRP2, KAT5, RAB1B, ENSG00000254762, RHOD, NUDT8, KMT5B, CTTN,
ENSG00000246889, RELT, LIPT2, LIPT2-AS1, SLCO2B1, KLHL35, AQP11, USP35, KCTD21, ENSG00000255051, CCDC90B, ENSG00000255234, TMEM126B, EED, ENSG00000254888, AP000786.1, SRSF8, SESN3, TMEM123, DCUN1D5, USP28, ARCN1, HYOU1, H2AX, DPAGT1,
NLRX1, NECTIN1, TRPC6P5, SORL1-AS1, AP001970.1, TIRAP, SLC6A12-AS1, ENSG00000256721, TULP3, USP5, EMG1, PHB2, ENSG00000290146, LINC02366, DERA, ETNK1, ETNK1-DT, KRAS, RASSF8, PPFIBP1, AC023158.1, YAF2, SLC38A2, PRKAG1, MCRS1,
ATF1, ENSG00000258120, OR10P1, ERBB3, CS, ENSG00000257303, DDIT3, AC025576.2, KICS2, ENSG00000288591, LINC02408, ATXN7L3B, AC025257.1, ENSG00000257497, ENSG00000258304, KITLG, HCFC2, TXNRD1, ALKBH2, TMEM116, OAS2, AC004551.1, KSR2, TMEM233, P2RX4,
CFAP251, AC127002.2, AC026333.3, ENSG00000256044, ENSG00000256028, SBNO1, MIR8072, ZNF605, ZNF84, ZNF84-DT, ZNF268, XPO4, MIPEP, PCOTH, ENSG00000186184, UBE2L5, RFC3, SPRYD7, CLN5, ENSG00000283208, OBI1, AL138955.1, ERCC5, ING1, ENSG00000235280,
TFDP1, SUPT16H, LOC107984643, RNF212B, DCAF11, IPO4, AL136295.17, ENSG00000258973, SPTSSA, PSMA6, FOXA1, PNN, PNN-AS1, AL161752.1, RN7SL1, AL138995.1, PELI2, TMEM260, NAA30, ENSG00000258777, LINC02324, EIF2S1, AL133445.3, PCNX1, AC004825.2,
PSEN1, LTBP2, EIF2B2, POMT2, AHSA1, TTC8, ATXN3, MOK, ZFYVE21, XRCC3, CEP170B, ENSG00000254279, IGHV3-32, AVEN, GOLGA8B, ZNF770, CDIN1, RASGRP1, ENSG00000175779, AC020658.5, MAPDA, LCMT2, AC051619.7, AFG2B, SEMA6D,
SHC4, DTWD1, FAM227B, ENSG00000242737, ENSG00000260618, MNS1, ICE2, RORA-AS1, AC009554.2, TLN2, TPM1, CA12, TIPIN, ZWILCH, RPL4, ARID3B, AC105020.6, AC105020.1, MIR548AP, MRPS11, MRPL46, ARPIN-AP3S2, LUNAR1, MPG, MCRIP2,
ANTKMT, LMF1, PERCC1, RNPS1, ENSG00000260272, HCFC1R1, THOC6, ZNF200, NUBP1, ENSG00000289073, ENSG00000262801, MIR193B, KDM8, SBK1, LOC124903670, CLN3, ENSG00000261832, ENSG00000238045, PAGR1, ALDOA, ZNF771, ZNF768, ENSG00000278922, ENSG00000261680, IRX3,
AC007491.1, AC026461.3, SETD6, ENSG00000289004, ENSG00000246898, TK2, NAE1, UTP4, CHTF8, DERPC, AP1G1, WDR59, ENSG00000279378, MEAK7, AC025280.1, CTU2, ACSF3, ZNF276, SPIRE2, TLCD3A, DBIL5P, WDR81, HIC1, CTNS, HASPIN,
PELP1, PELP1-DT, C1QBP, PIMREG, EIF4A1, ENSG00000264772, DNAH2, ENSG00000288929, AC104024.4, LINC02693, PHF12, NUFIP2, ENSG00000290928, PPP1R1B, CCR7, CNP, EZH1, ENSG00000279602, RPRML, TBX21, PRAC2, ENSG00000273750, UBE2Z, PDK2, LRRC59,
AC005920.1, RN7SKP14, APPBP2, ENSG00000259349, CCDC47, DDX42, RGS9, PITPNC1, JPT1, ARHGDIA, ASPSCR1, DCXR, DCXR-DT, LPIN2, ENSG00000177337, AP001094.1, ENSG00000264503, IMPA2, ENSG00000267150, AC015878.2, LAMA3, OSBPL1A, TAF4B, AC006249.1, KIAA1328,
LOC124904294, ENSG00000288828, PLPP2, FSTL3, ARHGAP45, ENSG00000267736, MBD3, TCF3, NFIC, SMIM24, FEM1A, NDUFA11, ENSG00000267740, MIR4999, ENSG00000167807, FDX2, ZNF763, ZNF799, ENSG00000268744, DNASE2, AC020934.2, ENSG00000141858, PGLYRP2, PGLS, PGLS-DT,
COLGALT1, LSM4, REX1BD, NUDT19, ENSG00000267475, ENSG00000279504, AC074138.1, YIF1B, PSMC4, ZNF780B, SNRPA, HNRNPUL1, ENSG00000268643, ENSG00000290609, CEACAM22P, RSPH6A, SYMPK, AC008622.2, RPL18, PPFIA3, AP2A1, SMIM47, C19orf48P, ZNF160, LENG9,
DNAAF3, LOC124904795, ZNF582, ZNF582-DT, ZNF776, ZNF544, ENSG00000283515, RNF225, ACP1, ENSG00000291325, LAPTM4A, ENSG00000223734, SDC1, EIF2B4, SNX17, CCDC121, GPN1, FOSL2-AS1, AC073218.1, SRSF7, DHX57, MORN2, AC013480.1, ACYP2, ENSG00000289529,
PNO1, DNAAF10, PCYOX1, ANKRD53, RTKN, GCFC2, AC005034.6, USP39, ZNF514, ZNF2, ENSG00000289685, REV1, LONRF2, IL18R1, ENSG00000256637, ENSG00000223973, AC012442.1, IL37, NIFK, QTMAN-AS1, LOC107985953, BAZ2B-AS1, IFIH1, GALNT3, AC009495.3,
SSB, METAP1D, CDCA7, LNPK, LINC01116, AC079305.1, IFT70B, ENSG00000260742, TFPI, SLC39A10, SPATS2L, ATIC, CATIP, CTDSP1, DNPEP-AS1, RNA5SP121, CAB39, RAB17-DT, SEPTIN2, STK25, ENSG00000289555, ING5, ADAM33, SPEF1, PLCB4,
AL049794.2, RBBP9, CFAP61, CRNKL1, ENSG00000279447, ACSS1, ABHD12, TSPY26P, POFUT1, PLAGL2, RALY, XPOTP1, PIGU, CEP250, ACTR5, SGK2, RTF2, VAPB, MIR296, PSMA7, ADRM1, ENSG00000268858, UCKL1, PRPF6, SAMSN1,
AJ009632.2, CHODL, APP, AP001596.1, ETS2, PKNOX1, RRP1, CFAP410, AP001062.2, COL6A2, TMEM121B, ENSG00000231004, MICAL3, PEX26, AC016027.1, ENSG00000288683, CLTCL1, ENSG00000287146, GNB1L, RTL10, ENSG00000289960, KLHL22, AC007731.3, ENSG00000254308, LRP5L,
AL008721.2, ZNRF3, MORC2, TUG1, MRTFA, ENSG00000172912, TOB2, ENSG00000289841, NUP50, NUP50-DT, LOC124905134, BX284656.1, BX284656.2, ZBED4, LMCD1, SRGAP3, BRPF1, BRK1, COL6A4P1, ENSG00000288926, CNOT10, PDCD6IP-DT, APRG1, OXSR1, CSRNP1,
ENSG00000186448, ZNF35, ELP6, WDR6, MIR191, RHOA, TCTA, ENSG00000290318, MON1A, AK3P7, ARF4, FLNB, RNU6-139P, EOGT, RNA5SP136, MIR4795, NIT2, ENSG00000244720, MIR4446, RABL3, GOLGB1, HSPBAP1, AC092903.2, LOC124909425, MIR6825,
RPN1, AC112484.1, TMCC1, NCK1, NCK1-DT, AC016252.1, COPB2, COPB2-DT, ENSG00000289632, MED12L, MLF1, MLF1-DT, GFM1, KPNA4, KRT8P12, SI, PDCD10, SERPINI1, ENSG00000206120, TMEM212, USP13, YEATS2, ABCC5, IGF2BP2, ATP13A4,
LINC02028, ENSG00000231770, ENSG00000273179, SLBP, NELFA, CFAP99, ADD1, MRFAP1L2, LINC02482, TBC1D14, QDPR, LAP3, SEPSECS, ENSG00000281501, RBPJ, UBE2K, APBB2, AC106052.1, GUF1, ATP10D, ENSG00000286294, SNORA26, TMEM165, SRD5A3-AS1, NOA1,
ENSG00000290407, ENSG00000162840, MOB1B, MOB1B-AS1, ANKRD17-DT, PAQR3, ENSG00000249307, AC105445.1, PDLIM5, ENSG00000227118, DYNLL1P6, ENSG00000246560, RPL34, RPL34-DT, ZGRF1, LARP7, JADE1, TBC1D9, ENSG00000273472, ARHGAP10, NR3C2, GASK1B, DDX60L, CBR4, ENSG00000251445,
SH3RF1, FBXO8, CEP44, MIR4276, WWC2, AC099343.2, MTNR1A, CLPTM1L, ENSG00000286388, CFAP90, CMBL, ENSG00000251196, OTULIN, OTULIN-DT, MYO10, EGFLAM, PTGER4, CCL28, TMEM267, AC114956.3, ENSG00000240535, MAP3K1, LINC02057, RGS7BP, ZBED3,
CMYA5, SERINC5, ENSG00000251001, ENSG00000205464, MEF2C-AS1, NR2F1-AS1, MCTP1, EIF3KP1, APC, ATG12, DMXL1, FABP5P6, P4HA2, ENSG00000283782, PPP2CA, MIR3661, ENSG00000270177, ENSG00000272772, SEC24A, SMAD5, ENSG00000289267, LOC124900193, APBB3, SLC35A4, MIR6831,
WDR55, PCDHGA10, TCERG1, PPARGC1B, ZNF300, G3BP1, LOC100652758, LINC01847, WWC1, DUSP1, AC008663.1, FAM193B, ENSG00000272459, HNRNPH1, TRIM7, AC008443.9, TRIM52, ENSG00000248275, RPP40, ELOVL2-AS1, AL353152.2, DTNBP1, CARMIL1, H3C1, H2BC17,
H2AC17, RN7SL471P, HCG25, KCTD20, PXT1, BTBD9-AS1, BYSL, MED20, ENSG00000288721, MEA1, ZNF318, TNFRSF21, LRRC1-DT, ENSG00000289286, ZNF292, LOC124901355, SLC35A1, CNR1, NDUFAF4, USP45, HACE1, ENSG00000271099, SEC63, ENSG00000287044, CD164,
AL359711.2, AIG1, EPM2A, AL023806.1, RPSAP40, PCMT1, SNX9, MAP3K4, CEP43, Z94721.1, ENSG00000272980, Z94721.3, ACTB, COXFA4, AC007029.1, ARL4A, AGR2, ENSG00000290069, SP4, DNAH11, ENSG00000230658, TRA2A, CBX3, SNX10, HIBADH,
GARS1, STK17A, SNHG15, CHCHD2, ZNF680, ASL, LINC00174, LINC03011, KCTD7, ENSG00000284461, ENSG00000291153, PMS2P4, LOC105375341, TMEM60, CFAP69, ENSG00000289836, FAM133B, RNU6-1328P, TRRAP, ZNF3, GNB2, AP1S1, MIR548O, AC005050.3, KCND2,
ENSG00000273270, ATP6V1F, FLNC-AS1, DENND2A, OR2A5, ENSG00000290816, ENSG00000286171, AC073140.2, ENSG00000244560, GIMAP8, ENSG00000289470, UBE3C, TDRP, PRAG1, AC018437.2, SORBS3, R3HCC1, PPP2R2A, ENSG00000251203, ADRA1A, POFUT3, RNF122, NSD3, AC087623.2, ENSG00000271938,
ENSG00000289603, SMIM19, ENSG00000253702, PPDPFL, PCMTD1, RP1, LOC105375851, ENSG00000251396, CHD7, AC084082.1, SLCO5A1-AS1, ZNF704, LOC100420845, RBIS, RMDN1, RPL34P18, DPY19L4, UQCRB-AS1, ENSG00000285982, TNFRSF11B, AC016405.2, RNU4-25P, ENSG00000278275, MIR1206, AC083843.2,
ENSG00000280326, ENSG00000253605, ARC, ENSG00000232104, RNU6-246P, LINC03041, SAXO1, RRAGA, AL591222.1, MYORG, STOML2, POLR1E, TOMM5, ENSG00000256966, AGTPBP1, C9orf153, ENSG00000270688, ENSG00000285907, CENPP, ENSG00000289031, PTPDC1, TBC1D2, GALNT12, LOC124902229, UGCG,
AL157829.1, CDK5RAP2, TRAF1, RAB14, DAB2IP, ADGRD2, ENSG00000289285, GOLGA1, FPGS, TRUB2, COQ4, FIBCD1, RPL7A, DNLZ, RABL6, CCDC183-AS1, ENTPD8, MT-ND1, MT-TL1, MT-ND6, MT-CYB, MT-TE, GEMIN8, LOC124905268, SYAP1,
RPS6KA3, ACOT9, KLHL4, BTK, RPL36A, RPL36A-HNRNPH2, RAB40A, ALG13, ENSG00000237458, NKAP, ENSG00000282933, ENSG00000241489, EOLA1-DT, DKC1, ENSG00000238073, PUSL1, CDK11B, FO704657.1, ENSG00000227775, PRKCZ, PRKCZ-DT, RER1, ENSG00000227589, KLHL21, ENO1,
ENO1-AS1, DNAJC16, NECAP2, ENSG00000226396, ID3, ELOA-AS1, STPG1, FAM76A, AL020997.5, AL020997.2, ZCCHC17, RBBP4, TSLIG1, TMEM35B, ENSG00000284773, UTP11, AKIRIN1, ZMYND12, ENSG00000236180, AL139289.3, IPO13, DYNLT4, ENSG00000290041, MUTYH, LRRC41,
UQCRH, MOB3C, CYP4Z1, TMEM59, DHCR24, ENSG00000234784, LINC01359, ENSG00000288804, SRSF11, ZRANB2, LRRIQ3, FPGT, FPGT-TNNI3K, GNG5, SPATA1, LOC128092251, FNBP1L, ENSG00000224093, DNTTIP2, ALG14, SLC30A7, VAV3, DENND2D, WDR77, ATP5PB,
SIKE1, AL136376.1, AL157904.1, NUDT17, ACP6, H2AC20, AL590133.1, SNX27, RORC, S100A1, ILF2, PYGO2, ENSG00000271380, ADAM15, SLC50A1, KLHDC9, TADA1, CD247, SFT2D2, RASAL2-AS1, MR1, LINC01699, NIBAN1, ZNF281, LMOD1,
ARL8A, ADIPOR1, ENSG00000288934, SLC60A1, DTL, INTS7, KCTD3, IARS2, AIDA, BROX, LIN9, LOC124904535, H2AC25, H2BC26, LINC02815, PGBD5, LOC124904544, ENSG00000224436, RN7SL299P, GPR137B, EDARADD, FH, AL662889.1, ENSG00000232059, ZNF670-ZNF695,
ZNF670, LINC02662, AKR1C4, IL15RA, TAF3, GATA3-AS1, CDNF, HSPA14, MSANTD7, MEIG1, PTER, AL590378.1, ENSG00000236960, AL359697.1, OTUD1, AL512603.2, ENSG00000277563, THNSL1, PDSS1, SELENOOLP, ENSG00000279212, ENSG00000289412, EPC1-AS1, TMEM72, JMJD1C-AS1,
RUFY2, TYSND1, SAR1A, AC016394.2, PPP3CB-AS1, PPP3CB, POFUT4, ENSG00000279689, RPS24, ZCCHC24, TSPAN14, PTEN, LIPF, LOC124902477, HHEX, DNMBP, KCNIP2-AS1, PPRC1, ARL3, SFXN2, CYP17A1, TAF5, ENSG00000289744, LOC102724351, ENSG00000279315,
FHIP2A, PNLIPRP2, CACUL1, EIF3A, ENSG00000289126, OAT, BNIP3, ZNF511, ZNF511-PRAP1, PAOX, MTG1, IRF7, CEND1, TSPAN4, RRP8, ILK, AC091564.2, TMEM9B, ENSG00000254860, ADM, ENSG00000254957, LOC124900312, CYP2R1, MIR6073, SERGEF,
ENSG00000255448, E2F8, ENSG00000255418, LGR4-AS1, FSHB, AL353699.1, TCP11L1, ENSG00000284969, ENSG00000254708, ENSG00000255427, RPL34P22, OR9G4, OOSP2, MIR1908, UQCC3, PRDX5, TRMT112, ARL2, ARL2-SNX15, SNX15, ENSG00000278050, ENSG00000278144, SF3B2, YIF1A, BRMS1,
RCE1, PC, PPFIA1, ENSG00000289074, FAM86C1P, ENSG00000291186, ANAPC15, FAM168A, ENSG00000199975, PAK1, PICALM, CCDC81, LINC02756, MTMR2, EXPH5, ENSG00000255379, NCAM1, ZBTB16, BUD13, PAFAH1B2, ENSG00000255239, THY1, ENSG00000254854, LOC107984399, ARHGEF12,
TBCEL, ENSG00000271022, ENSG00000254509, AP000866.6, HEPN1, THYN1, VAMP1, FAM86FP, AC092745.5, LOC105369728, ENSG00000291107, DUSP16, AC092794.2, AC012150.1, LINC00941, AC010198.1, PDZRN4, AC012038.2, PUS7L, IRAK4, AC008083.3, SLC48A1, FKBP11, TUBA1B, CSAD,
CD63, ENSG00000144785, CNPY2, NAB2, MBD6, CDK4, CYP27B1, CTDSP2, LOC105369187, HMGA2, MDM2, LYZ, CCT2, PAWR, NEDD1, IKBIP, APAF1, ARL1, CHPT1, CRY1, AC126177.3, KCTD10, UBE3B, FAM222A, ATP2A2,
ENSG00000289311, PPTC7, TPCN1, AC079384.2, RNFT2, LOC105370024, COQ5, MLEC, LINC01089, CLIP1, CCDC62, ENSG00000279650, RAN, EP400, LOC124903064, LOC107984132, FGF9, ENSG00000289860, C1QTNF9, RN7SL741P, UBL3, PDS5B, PROSER1, NHLRC3, VWA8,
VWA8-AS1, TNFSF11, AL162713.2, ZC3H13, CPB2-AS1, RNY3P2, TRIM13, CTAGE3P, NEK5, SLAIN1, PCCA, ENSG00000274605, AL137246.1, EFNB2, LIG4, NAXD, NAXD-AS1, CUL4A, TTC5, AL356019.1, PNP, ZNF219, PRMT5-DT, ACIN1, CIDEB,
DTD2, ENSG00000203546, ARHGAP5, ENSG00000258655, ENSG00000151327, PAX9, KLHL28, TOGARAM1, FKBP3, ARF6, SAV1, ENSG00000289866, ARID4A, ENSG00000258896, ENSG00000258989, ZBTB25, ZBTB1, HSPA2, HSPA2-AS1, GPHN, ATP6V1D, MIR5694, PLEKHH1, AL121820.2, ENSG00000242293,
SUSD6, ADCK1, NRDE2, RNU7-30P, GOLGA5, LOC124903372, ENSG00000259084, ATG2B, BCL11B, ENSG00000275134, AL049840.4, AL132712.1, CDCA4, ELMO2P1, MIR211, MAPK6-DT, CGNL1, BNIP2, AC079328.2, OAZ2, DIS3L, DIS3L-AS1, ENSG00000242634, HEXA, HEXA-AS1,
ENSG00000260729, ADPGK-AS1, NEO1, PRMT2IP, SCAPER, IDH3A, AC090607.4, ENSG00000259562, CEMIP, MEX3B, WHAMM, PDE8A, RCCD1, PRC1, AC015660.5, LINS1, TM2D3, ENSG00000289028, UBE2I, AC120498.9, ENSG00000278987, TBL3, ENSG00000277602, MLST8, TIGD7,
ZNF75A, NAA60, CREBBP, ZNF500, ENSG00000260342, THUMPD1, ENSG00000291073, GGA2, AC020765.2, KCTD13, ENSG00000247735, ENSG00000280211, RPL34P29, CYLD, MPHOSPH10P1, ENSG00000261804, AKTIP, ADGRG1, MMP15, CKLF, CKLF-CMTM1, DYNC1LI2, DYNC1LI2-DT, CBFB, FHOD1,
SLC12A4, PLA2G15, CYB5B, DDX19B, ST3GAL2, CALB2, ENSG00000247324, IST1, LOHAN2, PSMD7-DT, BCAR1, ENSG00000280152, MC1R, MNT, P2RX5, P2RX5-TAX1BP3, ZNF594, SLC2A4, NEURL4, ALOXE3, ENSG00000266824, MYH10, USP43, AC118755.2, ZNF18,
SACK1G, AC115989.1, SLC47A2, DHRS7B, LINC03146, KSR1, TLCD1, ERAL1, ENSG00000264031, ENSG00000264148, ENSG00000266865, LOC107984974, PIGW, MYO19, LHX1, RNA5SP440, MIR6884, KRT36, JUP, ACLY, STAT5A, ENSG00000291175, ENSG00000291209, PRAC1, CALCOCO2,
AC002401.3, H1-9P, NME2, TOM1L1, AC106858.1, DHX40, RNFT1, RNFT1-DT, AC008026.3, SNORD104, SNHG25, SNORA50C, ENSG00000281311, ENSG00000289877, SLC16A6, SOX9-AS1, TSEN54, MRPL38, TMC6, SYNGR2, C1QTNF1-AS1, CBX8, ENSG00000289764, ENSG00000185168, MIR4740,
ANAPC11, SECTM1, NARF, NARF-AS2, ENOSF1, NDUFV2-AS1, ANKRD12, AC006238.1, RNU6-170P, LOC107985126, AC021382.1, DSG2, RNF125, ENSG00000263917, LOC112268208, GAREM1, ZNF24, MIR3975, TPGS2, ATP8B1-AS1, AC105105.3, PIGN, KDSR, KDSR-DT, NETO1,
MBP, MADCAM1, PWWP3A, MIR6789, MATK, AC011498.1, AC005523.1, VMAC, ENSG00000267314, TRAPPC5, ZNF414, ZNF700, ENSG00000267179, ZNF442, GCDH, MIR5695, RAD23A, NFIX, ADGRE5, ENSG00000267594, SLC35E1, LOC105372295, MAP1S, PDE4C, SSBP4,
SLC25A42, ATP13A1, ZNF30, ENSG00000270876, GRAMD1A, ZNF566, ZNF566-AS1, ZNF461, ZNF420, AC010632.1, ZNF607, ENSG00000267552, HNRNPL, SAMD4B, ENSG00000187534, SPTBN4, NPAS1, KPTN, ENSG00000268061, DBP, PIH1D1, RRAS, IL4I1, NUP62, SPACA6,
ZNF808, ZNF787, ZNF470, ZNF470-DT, ZNF264, ZNF446, AC093904.1, TAF1B, AC010745.4, UBXN2A, FKBP1B, SF3B6, ENSG00000235072, KCNK3, KHK, IFT172, SPATA31H1, SUPT7L, SLC4A1AP, RNA5SP89, TTC7A, MCFD2, AC093732.2, AC093732.1, MSH6,
ENSG00000289065, RPS27A, CLHC1, PRORSD1P, FANCL, AC007250.1, RPL26P13, ENSG00000288986, RAB1A, AC023115.1, AC017083.1, GMCL1, FBXO41, WBP1, MTCYBP7, CD8A, ENSG00000287362, MRPS5, STARD7, ENSG00000204685, TMEM131, ENSG00000289077, IL1R1, MERTK, SLC35F5,
STEAP3-AS1, EPB41L5, WDR33, GPR148, LINC01911, MBD5, RIF1, ARL6IP6, PRPF40A, ENSG00000289488, CSRNP3, ENSG00000228507, SLC25A12, MAP3K20, HOXD8, ENSG00000237380, AC005540.1, C2orf69, NOP58, ENSG00000223725, METTL21A, IDH1-AS1, AC006994.2, AC007557.3, ARPC2,
TMBIM1, AC021016.3, CNOT9, TTLL4, RETREG2, ZFAND2B, MIR153-1, FARSB, ENSG00000290086, MFF-DT, C2orf72, LINC00471, INPP5D, UBE2F, SOX12, ENSG00000226644, ENSG00000286022, AL121899.4, NOP56, MIR1292, DNAAF9, CENPB, AP5S1, FERMT1, ANKEF1,
SNAP25-AS1, AL050403.2, PET117, KIZ, XRN2, AL117332.1, CST9L, ID1, ENSG00000289875, MIR1289-1, DLGAP4, LPIN3, WFDC3, DDX27, ZFAS1, ENSG00000274760, UBE2V1, ENSG00000228663, TSHZ2, PRELID3B, TCEA2, AJ239318.1, CYCSP42, AL157359.2, TIAM1,
SLC5A3, MRPS6, ENSG00000272657, ENSG00000159216, ENSG00000223741, ZNF295-AS1, ENSG00000288885, ENSG00000289481, TUBA3GP, YDJC, ENSG00000284630, TOP3B, BCR, BCRP8, ZNF70, PES1, AC005005.3, SFI1, DEPDC5, Z95114.4, TXN2, FOXRED2, PDXP-DT, JOSD1, DESI1,
XRCC6, TSPO, SAMM50, MIR4762, TBC1D22A, ALG12, CRELD2, SRGAP3-AS4, THUMPD3-AS1, MTMR14, OGG1, RAF1, CCDC174, GLB1, TMPPE, RPSA, MYRIP, EIF1B, ENTPD3-AS1, TRAK1, VIPR1, POMGNT2, ENSG00000233509, CCR3, PTPN23,
PTPN23-DT, DHX30, PRKAR2A, APEH, SEMA3F, ABHD14A-ACY1, ABHD14A, SNORD19, ENSG00000252787, ENSG00000280904, DCP1A, SUCLG2, SUCLG2-DT, SHQ1, DUX4L26, RPL23AP49, ENSG00000242828, ARL13B, ST3GAL6, DCBLD2, AC091212.1, SENP7, MYH15, ABHD10, ENSG00000283669,
GTPBP8, AC074044.1, PLA1A, GPR156, FAM86JP, ZXDC, CNBP, LOC105374101, TMEM108, PCCB, CEP70, IQCJ-SCHIP1, GPR160, TNIK, DVL3, ALG3, EEF1AKMT4, EEF1AKMT4-ECE2, TMEM41A, TMEM41A-DT, DNAJB11, TBCCD1, RFC4, ENSG00000289971, ATP13A3,
XXYLT1, DRC9, RPL35A, PCGF3, FAM53A, FAM193A, HTT, TADA2B, CFAP184, ZBED11, ENSG00000288606, STIM2-AS1, ENSG00000288940, OCIAD2, MIR4449, AC104066.4, SRP72, ENSG00000289393, ENSG00000249985, STBD1, ENSG00000289515, ENSG00000233860, NUDT9, AC097478.1, PPA2,
ARLN, FGF2, ANKRD50, FAT4, SCOC, IL15, SMARCA5, LOC105377503, AGA, F11, F11-AS1, BRD9, TRIP13, ENSG00000288549, AC025187.1, NSUN2, SRD5A1, CCT5, DNAJC21, MRPS30, MRPS30-DT, GPBP1, ENSG00000289152, AC034234.1, PTCD2,
RNU6-680P, PDE8B, AP3B1, MIR2277, ARSK, ERAP1, SNX24, ACSL6, ENSG00000231585, ENSG00000281938, HSPA4, ENSG00000279691, AC113410.4, AC026691.1, KDM3B, ENSG00000280987, NDFIP1, PCYOX1L, RPS14, RBM22, ATOX1, MFAP3, FAM114A2, CLINT1, SLU7,
ENSG00000254328, KIAA1191, DDX41, MAPK9-DT, GFPT2, TRIM41, RACK1, AL357054.4, RREB1, DSP, GCNT2, RPL21P63, ELOVL2, NOL7, ENSG00000261071, TPMT, KDM1B, ENSG00000271071, H2BC12, H2AC12, ZSCAN16, PGBD1, ZSCAN31, ENSG00000225173, TRIM26,
RN7SL353P, LOC124901310, ENSG00000237719, MDGA1, ZFAND3-DT, ZFAND3, FOXP4, FOXP4-AS1, KLHDC3, TJAP1, XPO5, POLH, RNU7-65P, MCM3, CILK1, LRRC1, B3GAT2, ENSG00000231533, SNHG5, AL080284.1, RPS3P5, PDSS2, OSTM1, FYN, DCBLD1,
FABP7, RPL21P66, PDE7B-AS1, MAP7-AS1, PEX7, ENSG00000236822, MTHFD1L, AKAP12, ENSG00000223039, DCPH1, WDR27, C6orf120, ENSG00000285733, LINC00574, COX19, PSMG3-AS1, MAD1L1, AC024028.1, RNF216, AIMP2, PMS2, TAX1BP1-AS1, CHN2, ENSG00000227014, GHRHR,
LSM5, ELMO1, TRGV9, MIR3943, ENSG00000285596, ENSG00000290758, POLM, ADCY1, PKD1L1, FIGNL1, ENSG00000290114, COBL, RNU1-14P, SEC61G, SEC61G-DT, GUSB, CASTOR2, TMEM120A, ENSG00000226230, SEM1, SLC12A9, SLC12A9-AS1, ORC5, ENSG00000226965, LOC128031837,
ENSG00000288640, LSM8, WNT16, TMEM209, AC015987.1, RPL17P27, ZC3HAV1, CUL1, ZNF777, FASTK, SMARCD3, ACTR3B, ENSG00000289146, ENSG00000278998, RBM33, LOC124902045, AF131215.4, LONRF1, DLC1, SH2D4A, TNFRSF10B, CHMP7, ADAM7-AS2, TTI2, SNORD13,
AC137579.1, FNTA, ENSG00000289275, SNTG1, ENSG00000289095, RPL17P31, ENSG00000253964, C8orf34, PI15, RIPK2, SDC2, STK3, MIR599, MIR875, RNF19A, ENSG00000253217, EXT1, DSCC1, TMEM65, CASC11, ENSG00000289050, AGO2, DENND3-AS1, TSNARE1, VPS28,
ZNF251, ZNF250, SLC1A1, UHRF2, DMAC1, DENND4C, CDKN2B, ACO1, BAG1, CHMP5, UBE2R2, RUSC2, ENSG00000215283, RNF38, MELK, MIR4476, ZCCHC7, LOC105376034, RNU6-677P, SMC5, ENSG00000268364, NMRK1, OSTF1, CT70, SLC44A1,
RAD23B, FKBP15, SLC31A1, ASTN2, LOC101928797, GSN-AS1, ZBTB6, ZBTB26, GAPVD1, PTGES2, PTGES2-DT, SPTAN1, LOC101929270, GTF3C5, LOC105376306, FCN1, AL390778.1, SNAPC4, TMEM141, ENSG00000272896, ENSG00000273066, ABCA2, MT-TT, MT-TP, ENSG00000219870,
ENSG00000232111, CTPS2, SMPX, H2BP7, ENSG00000233403, LINC01204, NCKAP1P1, RADX, MIR4329, C1GALT1C1, GLUD2, FGF13, LINC01409, ENSG00000291215, HES4, C1orf159, MRPL20, C1orf174, LINC01134, ICMT, ICMT-DT, PLEKHG5, ZBTB48, PER3, LINC02606,
ENSG00000233268, PGD, CENPS, CENPS-CORT, AL139424.1, RNU5E-1, AL021155.5, KAZN, FHAD1, SZRD1, CROCCP3, RNU1-1, RCC2, EMC1-AS1, RAP1GAP, EPHB2, ZNF436, ZNF436-AS1, FUCA1, SRRM1, STX12, TMEM39B, SMIM12, MRPS15, MYCL,
MFSD2A, CAP1, SMAP2, MED8, SZT2, ENSG00000288573, OOSP1P1, TOE1, TESK2, COA7, TCEANC2, JUN, HOOK1, TM2D1, PATJ, ENSG00000271200, ENSG00000270549, FOXD3, FOXD3-AS1, AK4, AC119800.1, ZZZ3, CCN1, AC092807.1, PKN2,
ENSG00000241975, KYAT3, RBMXL1, LRRC8B, AL596214.1, TGFBR3, ARHGAP29-AS1, SLC44A3-AS1, ENSG00000288826, EXTL2, PSMA5, RHOC, ENSG00000228040, LRIG2, LRIG2-DT, DCLRE1B, AP4B1, TENT5C, TENT5C-DT, PSMD4, ZNF687-AS1, ZNF687, GATAD2B, ATP8B2, FLAD1,
THBS3-AS1, MTX1, SEMA4A, MEF2D, OR10R1P, USF1, ENSG00000289121, NDUFS2, ENSG00000259788, UAP1, ENSG00000215838, CREG1, TBX19, SCYL3, FMO1, AL031599.1, KIAA1614-AS1, FTH1P25, RGS2, C1orf53, MROH3P, SLC30A10, DISP1, ACBD3, RNF187,
PCNX2, ENSG00000251508, AL161640.1, NID1, AL133390.1, ENSG00000289055, ADSS2, DESI2, AKR1C3, AL390294.1, CDC123, VIM, ENSG00000240291, NSUN6, ARL5B, DNAJC1, GPR158, MAP3K8, ITGB1, ITGB1-DT, ENSG00000288987, ENSG00000226386, ZNF33A, ENSG00000226790, ENSG00000232554,
ARHGAP22, ENSG00000226200, VCL, ADK, ZMIZ1-AS1, PPIF, HECTD2, CC2D2B, PYROXD2, ENTPD7, COX15, CUTC, ENSG00000285932, C10orf95, BORCS7, ENSG00000270316, AL358790.1, AL360182.2, SMC3, ENSG00000289954, CCDC186, MIR2110, DMBT1, IKZF5, ACADSB,
LINC02641, MGMT, INPP5A, RASSF7, LMNTD2, SLC25A22, PANO1, FAM86GP, BGLT3, SMPD1, APBB1, TMEM41B, ZNF143, TMEM86A, ENSG00000270607, NAV2-AS3, PRMT3, LINC02755, EIF3M, CAPRIN1, LOC101929918, RAG1, ENSG00000280331, AC068205.2, PHF21A,
DGKZ, CKAP5, LRP4-AS1, ARFGAP2, MTCH2, OR4V1P, CTNND1, FAM111A-DT, LOC100422399, DTX4, AP000777.2, ENSG00000256196, RAB3IL1, INCENP, AP002793.1, ENSG00000255508, GANAB, INTS5, LBHD1, TAF6L, AP001160.2, RCOR2, PPP1R14B, PPP1R14B-AS1, SF1,
ENSG00000269038, CDC42BPG, EHD1, SAC3D1, MRPL49, FAU, POLA2, ENSG00000285816, AP000944.6, LOC105369344, TIGD3, ENSG00000289231, AP000769.2, SCYL1, RNASEH2C, SART1, GSTP1, NDUFV1, NDUFV1-DT, AP003071.3, LTO1, RNF121, XNDC1N, XNDC1N-ZNF705EP-ALG1L9P, FOLR1,
ENSG00000255786, C2CD3, PPME1, RPS3, SNORD15A, EMSY, PRCP, C1DP5, ENSG00000288809, TAF1D, BKGD, ENSG00000284057, RNA5SP347, TMEM123-DT, CWF19L2, LOC124902752, ENSG00000288070, RNU6-1107P, CADM1, ZPR1, ENSG00000254678, PHLDB1, CENATAC, ZNF202, ENSG00000290080,
HYLS1, CDON, ST3GAL4, GLB1L3, FBXL14, ADIPOR2, CHD4, COPS7A, RNU7-1, LPCAT3, ENSG00000255958, CREBL2, MGST1, CCDC91, AC022364.1, ENSG00000257852, NELL2, RPAP3, ENSG00000257433, PFKM, ADCY6, DAZAP2, KRT80, ZNF740, AC076968.1,
CBX5, SUOX, RPL41, ANKRD52, TIMELESS, GLS2, ENSG00000285528, PTGES3, HSD17B6, PRIM1, ENSG00000278400, LINC03235, LOC100506869, MIR3913-1, MIR3913-2, OSBPL8, ENSG00000257526, ZDHHC17, E2F7, TMCC3, NTN4, RN7SL88P, LOC101928937, ENSG00000257489, GOLGA2P5,
ACTR6, NT5DC3, ENSG00000257327, ANAPC7, WSB2, ACADS, B3GNT4, DENR, ARL6IP4, BRI3BP, ENSG00000256825, AL391560.2, ENSG00000180803, LOC105370122, RASL11A, LNX2, RNU6-64P, HSPH1, ENSG00000277319, RFXAP, ENOX1, MIR3613, ENSG00000275559, ENSG00000276089, ENSG00000273541,
LOC101929657, ENSG00000250299, ENSG00000273784, DIAPH3, ENSG00000235532, TBC1D4, AL137244.1, MYCBP2, LOC127898562, LINC00373, AL354811.1, MBNL2, TMTC4, ENSG00000289594, AL359745.1, AL354741.1, PRECSIT, AL353704.1, TUBGCP3, PCID2, LAMP1, GAS6, GAS6-DT, ENSG00000259060, TMEM253,
TRDV3, AC243965.2, CARMIL3, LTB4R2, CBLN3, AL110292.1, CFL2, AL162464.1, GEMIN2, DORIP1, LRR1, KLHDC1, CDKL1, AL359397.1, NIN, ERO1A, PSMA3, PSMA3-AS1, VTI1B, RPL24P3, SNORD56B, LOC124903342, YLPM1, AF111167.1, ENSG00000289340,
TTLL5, TGFB3, VIPAS39, EML5, LINC02321, EVL, AL118558.3, ENSG00000289482, DYNC1H1, ANKRD9, MARK3, AC100836.1, LINC00929, AQR, FSIP1, LOC105370941, DLL4, TTBK2, SERF2, EIF3J, EIF3J-DT, SLC12A1, CTXN2, DUT-AS1, ARPP19,
LOC107984784, ENSG00000259498, CIAO2A, SNX22, SNAPC5, MIR4512, RNU6-1, GLCE, KIF23-AS1, ARIH1, ENSG00000261423, BBS4, HIGD2B, CD276, UBL7, UBL7-DT, RPP25, NEIL1, ENSG00000275645, MAN2C1, ENSG00000260274, TSPAN3, ENSG00000280359, ENSG00000259322, LOC105370921,
ENSG00000260608, MESP2, MIR3174, LETR1, SYNM, ENSG00000259475, TTC23, LRRC28, SPATA41, CHSY1, POLR3K, SNRNP25, LUC7L, FAM234A, STUB1, CACNA1H, MSRB1, AC009065.1, RPS16P7, CCNF, TBC1D24, ZNF213, ZNF213-AS1, TFAP4, HMOX2,
NMRAL1, ENSG00000285952, PPL, CARHSP1, SOCS1, ENSG00000241932, RPS15A, CDR2-DT, SLC68A2P, XPO6, SGF29, CD19, ENSG00000280607, RNF40, CFAP119, SETD1A, AC135048.3, VKORC1, ENSG00000255439, ENSG00000260680, ORC6, NETO2, TENT4B, MT1M, ENSG00000260828,
E2F4, SLC7A6, SLC7A6OS, PRMT7, ENSG00000279592, ENSG00000279591, MLKL, ZFP1, ENSG00000280274, ENSG00000260479, MPHOSPH6, ENSG00000261029, GSE1, TCF25, ENSG00000262708, GLOD4, MRM3, MYO1C, MIR22HG, OVCA2, AC090617.10, SHPK, ENSG00000262304, CYB5D2, RN7SL774P,
CAMTA2, ENSG00000262678, YBX2, ENSG00000224647, ZBTB4, SNORA48, WRAP53, KDM6B, DNAH9, RPS18P12, NT5M, MED9, RAI1, FLII, USP22, LYRM9, ENSG00000266202, TNFAIP1, IFT20, SNORD42B, ATAD5, UTP6, ZNF207, MIR632, ZNHIT3,
MRPL45, LASP1, FKBP10, KAT2A, RAB5C, NBR2, DUSP3, KANSL1, KPNB1, SP2, HOXB7, FAM117A, SPAG9, AC005828.3, POLG2, AXIN2, KPNA2, AC005332.1, SOX9, TTYH2, MGC16275, NAT9, SLC38A12, ATP5PD, KCTD2,
TMEM94, CASKIN2, UNC13D, LOC105274304, AC021683.5, SLC26A11, SGSH, NPTX1, CEP131, AC027601.4, MCRIP1, ALYREF, PYCR1, CCDC57, AC132872.1, RALBP1, ENSG00000264311, PRELID3A, CEP76, AP005131.2, ROCK1, GREB1L, ESCO1, AC027449.1, ENSG00000289624,
CDH2, PIK3C3, SETBP1-DT, MYO5B, RELCH, ENSG00000264845, SOCS6, AC021594.2, PTBP1, ARID3A, C19orf25, ZNF555, ZNF77, FZR1, MFSD12, TBXA2R, PIAS4, UBXN6, CAMSAP3, AC010336.1, MAP2K7, ZNF559, ZNF559-ZNF177, ZNF562, ICAM3,
PDE4A, ZNF653, ENSG00000267477, ZNF69, ZNF20, GADD45GIP1, IER2, DDX39A, ADGRE2, AP1M1, AC020911.3, BABAM1, ENSG00000269307, ENSG00000279300, RAB3A, NR2C2AP, LOC105372316, ANKRD27, RGS9BP, LOC124904695, LGI4, SDHAF1, SYNE4, ZNF568, ZNF383,
ZNF573, SPINT2, AC005625.1, MAP4K1, EIF3K, GMFG, AC011445.2, AC011500.3, EID2B, EGLN2, ENSG00000213904, ZNF428, PPP5C, LMTK3, BCL2L12, IRF3, MED25, ATF5, ZNF528, ZNF528-AS1, ZNF83, NDUFA3, OSCAR, RDH13, ZNF524,
ZNF580, ZNF418, ZNF584, AC012313.7, RNU6-1337P, ZBTB45, TMEM18, ENSG00000290112, LOC105373390, RRM2, PDIA6, MIR4429, AC010872.2, PFN4, EFR3B, ASXL2, MRPL33, TRMT61B, CLIP4, AC106870.1, AL121652.1, DPY30, ENSG00000288937, RN7SKP119, MIR559,
MSH2, PPP1R21, ENSG00000272663, RTN4, CCT4, EHBP1, ENSG00000226756, SERTAD2, ENSG00000204872, MTND6P7, ENSG00000213400, GGCX, VAMP8, C2orf68, ATOH8, KRCC1, DUSP2, CNNM3, ENSG00000289135, UNC50, COA5, LINC01159, TMEM87B, RALB, SAP130

Transcription factor: AR (androgen receptor)
